positive regulation of kinase activity
Homo sapiens, Harmonizome dataset GO Biological Process Annotations 2025

Any process that activates or increases the frequency, rate or extent of kinase activity, the catalysis of the transfer of a phosphate group, usually from ATP, to a substrate molecule. (Gene Ontology, GO_0033674)

Link: http://amigo.geneontology.org/amigo/term/GO:0033674
Set type: biological process
Association: gene-biological process associations from curated gene annotations
Measurement: association by literature curation

Genes (49):
ADCYAP1, AGAP2, ALS2, CACUL1, CARTPT, CCL19, CCR7, CD4, CD74, CDPF1, CENPE, CIMAP3, DDR2, DSTYK, DUSP19, EEF1A2, EREG, GAS6, HLA-DRB1, IQGAP1, JTB, LCP2, LMO4, LRRK2, MAP2K3,
MAP3K12, MAP3K5, MAPRE3, MMD, MMD2, MRNIP, PRKAG1, PTK2, PTK2B, PTPRC, RAP1A, RAPGEF2, RASSF2, RELN, SNX9, SPDYA, SPNS1, TAB2, TIGAR, TRAF4, XRCC5, XRCC6, ZNF16, ZNF622
